establishment of endothelial barrier
Gallus gallus, Gene Ontology annotations

The establishment of a barrier between endothelial cell layers, such as those in the brain, lung or intestine, to exert specific and selective control over the passage of water and solutes, thus allowing formation and maintenance of compartments that differ in fluid and solute composition.

Identifier: GO:0061028
Parent terms: is a endothelial cell development
Child terms with annotated genes: establishment of endothelial intestinal barrier (6)
Aspect: biological process
Evidence codes: IBA biological aspect of ancestor; IEA electronic annotation

Genes annotated directly (1):
- PPP1R16B (protein phosphatase 1 regulatory subunit 16B): involved in, IBA; IEA

Genes annotated directly: involved in, IEA (12):
- PECAM1 (platelet and endothelial cell adhesion molecule 1)
- MSN (moesin)
- RAPGEF2 (Rap guanine nucleotide exchange factor 2)
- HPSE (heparanase)
- RAP1B (RAP1B, member of RAS oncogene family)
- RAPGEF3 (Rap guanine nucleotide exchange factor 3)
- DSP (desmoplakin)
- EZR (ezrin)
- RDX (radixin)
- KCTD10 (potassium channel tetramerization domain containing 10)
- MARVELD2 (MARVEL domain containing 2)
- CUL3 (cullin 3)

Further genes annotated to more specific terms (5):
A0A8V0Z084 A0A8V1AKK7 TJP1 TJP2 TJP3
